Organism: Rattus norvegicus
Source: Gene Ontology annotations
Aspect: cellular component
Evidence codes: IBA biological aspect of ancestor; IEA electronic annotation; ISO sequence orthology

Genes annotated directly (3):
- Hsp90ab1 (heat shock protein 90 alpha family class B member 1): part of, ISO
- Cdc37 (cell division cycle 37, HSP90 cochaperone): part of, IBA; ISO
- Hsp90aa1 (heat shock protein 90 alpha family class A member 1): part of, IEA; ISO

GO term: HSP90-CDC37 chaperone complex
A protein kinase chaperone complex required for the proper folding, maturation and stabilization of target proteins (mostly signaling protein kinases, some steroid hormone receptors), usually during or immediately after completion of translation. The highly conserved, phosphorylated CDC37-Ser13 (vertebrates) or cdc37-Ser14 (yeast) is essential for complex assembly and target protein binding. CDC37-Ser13 (Ser14) is phosphorylated by Casein kinase II (CK2), which in turn is a target of CDC37 creating a positive feedback loop. Complex binding also prevents rapid ubiquitin-dependent proteosomal degradation of target proteins.
Identifier: GO:1990565
Parent terms: is a protein folding chaperone complex; part of cytoplasm
